ZNF316 (zinc finger protein 316)
Homo sapiens, ChIP-Atlas target genes

Method: ChIP-seq peaks within 1 kb of the transcription start site, averaged over public experiments; at most 1,000 genes are listed

Genes ranked by mean peak score (1000):
PPIG ST6GAL1 ZFP30 PRELID3B SAMD4B TMEM41A ATP1A1 STAU1 YTHDC2 CLK4 SNRPE STX16 CDK19 MAFG TM9SF4 GCLM FAM234A VAPB SAE1 MRPL36 ADAR RBIS OR4K17 TXN2 SULT1A4
SULT1A3 GPR146 TYW1B RNF5 AGPAT1 IGSF3 RYR1 LRIG2 TRMT11 RNF187 MARCHF2 MAP1LC3B2 LOXL3 DOK1 CCDC150 UFSP2 LBR ATG2B STYK1 ZNF3 CSAD UNKL KAZN CREBZF RAB37
NFIA ATG101 BCL9L TRAM2 SPTA1 ASCC2 RPS15 IQSEC1 METTL6 EAF1 TRAPPC14 TIPARP FAM20B TMEM43 CHCHD4 GRPEL2 SLC7A8 RESF1 CEP41 SMIM13 SELENOK LRRC58 DDX27 MKNK1 OR8G2P
GID8 DIDO1 RABL3 DHTKD1 ARCN1 PCYOX1L TMEM37 UGCG DCLRE1B SH2D3A FBXW4 RNF212B UBE2L6 BAIAP2 ELF2 ABCB6 SS18 RCCD1 TMEM243 MLLT6 WDR74 NDUFAF4 KLHL32 SEC14L1 GPR3
AFF1 GDI2 SLC7A11 RBBP9 SLC9C2 ME1 NEBL SET BMF SLC5A11 BRPF3 GOSR2 HARS2 HARS1 DCAF4L2 GRB10 CDK4 PPP1R8 TNFAIP8 AHCYL1 CSNK1G3 MAPK1 MR1 ARPC2 RBM28
RIC8B COA7 PPP6R1 BACH1 SULT1A1 HOMER1 TTC32 ZNF436 MLH1 EPM2AIP1 DENR SLC25A51 CAPN2 TMEM216 IFRD1 CALN1 KATNAL1 LOC388282 NQO1 FGFRL1 TTR POLDIP3 HK1 NUF2 CWC27
ARRDC3 SLTM MED24 MDC1 SAMD13 TXNRD1 ST3GAL4 CAMK2G AMD1 CARD8 TXN MKLN1 CHMP4C BEND7 JPT2 PSMC5 FTSJ3 VIM IMPA2 ZNF484 PGCKA1 CSRNP1 MANF VPS37A CNOT7
RERE SECTM1 ZSCAN5A SELENOP WDR33 JRKL CCDC82 BLCAP PPP1R3E MCMBP CNOT10 IL4I1 NUMA1 LRTOMT NDUFAB1 CD47 PHKB ITFG1 IKBKG PDE4DIP PARP1 SPRTN EXOC8 UBE2A ENKUR
SIRT4 AGO3 TRNAU1AP TMEM150B PTOV1 BCKDHB PCTP FER SCAND1 RPAP3 CHRDL2 ANXA11 ST3GAL5 RPS8 PLD3 C19orf47 SLC37A4 RXRA WDR77 ATP5PB GPSM3 H4C8 SMIM22 SEPTIN12 SND1
IDI1 HMGA1 TGIF1 RABGGTA CNGB1 H3-3A NTAN1 C12orf57 LRP5 MICOS10-NBL1 MICOS10 RPS7 TANGO2 CEP164 C3AR1 ZCCHC10 SPOPL MYL4 SLC26A1 XIRP1 SUGP1 MAU2 CCNI SPPL2A TYMSOS
DGCR6L TBK1 ANXA4 AAK1 RABL6 MECOM CPEB4 TRAFD1 OR1J1 EHD4 HSDL2 SNX24 SFXN5 MRPL42 LIG3 C16orf46 DNAJB12 TMEM217 TBC1D22B CLIC2 MRO AEN B3GAT3 HAO2 LUZP1
SLC35H1 OR4F3 OR4F29 OR4F16 HTATIP2 OPN3 CHML MAML1 NDUFS6 PLEKHG1 PSMC1 THAP9 SEC31A RHOBTB1 PRDX1 CASP9 SRRT CATSPERG DDX19B HDAC11 EGLN3 SENP7 PCNP FHIP2A SSX1
PTGES3 USP46 H2BK1 PFDN5 GTF2E1 ANK1 ANO5 SULT1A2 MTMR2 TRMT112 PRDX5 ULBP1 PLEKHH3 SLC44A2 NAA60 FAM13A DYNC1LI1 FBXO4 TRMT5 SLC38A6 PXMP4 CADM4 TJP2 NR1I2 CC2D1B
PF4V1 OSGIN1 ANTXR2 SLC16A6 PRR5 ARSG NBEAL1 DLD MRPS18A FGF11 DBF4B ZNF296 PCK1 NUMBL TUBB CAPN11 RTL10 GNB1L ERGIC1 PRDX6 PRPSAP1 INPP5F GAB3 CCDC112 BRCA1
OR4F21 PI4K2A PSMB5 POLR3G KRTAP12-1 TEX19 TCOF1 DPH7 MRPS21 TTI2 SEMA4C FIS1 LSM8 CCDC126 OPA3 ATP1B1 DCP1A CFAP298-TCP10L CFAP298 JAGN1 ZNF354A SDHD CKLF-CMTM1 CKLF METAP1
ZNF200 OSBPL8 ELOVL1 CSDE1 HLA-E FASTKD4 TCAIM ZNF575 RRN3 MAP4 PAPSS2 SQSTM1 RHEB CCDC116 PDLIM2 AOPEP NPC2 ISCA2 TK2 FECH MIER1 DNAI4 MANBA LGR6 LRRFIP2
AIG1 EFCAB13 ADARB1 EXOC4 ZNF335 PSMD1 ASPM EMC4 IL6 IGF1 DDX39B BLVRB ZNF24 CCL28 EVI5 AXIN2 PIR GOLGA3 NADK TUBAL3 NGLY1 DUSP13B NEK7 STIL TERF1
ALDH1B1 HLA-DMA APOBEC3A_B APOBEC3A SLC41A2 PPP2R2A GCFC2 NOCT TICAM1 ACOX3 DYNLRB2 BATF2 SMG6 EIPR1 BTN3A3 IDE EPRS1 ZBTB38 JAML PCGF5 SYPL1 C1orf198 MCM10 DUSP14 SNAPC1
CENPA SERBP1 SEC24C WASHC4 TM2D2 ADAM9 BHLHE40 PDZD8 STX7 PSMC2 P2RX6 GTF2F1 EXO1 ZNF670 CCDC91 RPS6KC1 LUC7L2 FMC1-LUC7L2 FMC1 OXSM BRD2 CLTC ZNF655 TRIM38 ITGB3
TNFSF9 ANXA7 SMARCC1 SLC9A8 SH2D2A NTRK1 KCNAB2 CENPV ZSCAN31 STK3 MFAP3L CYP2R1 PINX1 AGAP3 PRPF40A ARL6IP6 NUP85 LUC7L METTL1 GHITM WDFY2 SEM1 TBP SLC1A5 CDC20B
ACYP2 BLMH HIP1R TMBIM1 TFCP2L1 ARL5A AP1AR MSN TSHR RHOT1 PTCD3 POLR1A QSER1 QRICH1 GSTA2 RPS10-NUDT3 RPS10 ARL4A TALDO1 PNRC2 AKR1B10 ZNF410 TYK2 RNF103-CHMP3 RMND5A
FUT1 COX16 AKR1E2 P2RY1 THUMPD3 ELAPOR1 OGFOD2 ATF1 OR8B4 GSTA1 DHX37 PCMTD2 EXOG TEAD1 PSMB1 C1orf226 HNRNPF CCDC7 SRSF2 MFSD11 PSMB6 GCC1 SLC22A23 GLRX STXBP3
PSAP AHSP CLCN3 C9orf85 ABHD17B UBN2 LRG1 AMER1 GZF1 MYOT EIF4A3 NUP155 KEL RFWD3 POLB ACSM4 HSP90AB1 ATP10D GOLGA7 CAPN15 TEX50 AGBL2 H1-10 UTP6 S100Z
RRAGC ZNF587B FKBP9 PWP2 LOC102724159 BICRAL CREM PSMD7 SACK1H CD59 CCS CCDC87 OR2L13 CASS4 FAM117A RAD51D MSRB1 FERMT3 FKBP7 CCDC12 ATP2B4 MITF ARL16 DNPH1 POLR1D
LNX2 PIK3R1 OR2F2 POC5 PRMT5 CSF1 RTN4RL1 VANGL1 UPP1 BSDC1 SIGLECL1 TTLL1 SPIDR MANEAL PTBP2 GRHL3 FAM168B ARNT COQ8B TOMM5 PUM3 PRCD LIN54 CMAS WIPF3
TPRA1 TFDP2 MCM2 PPP1R15A TNK2 PSMC4 OR8B8 TLR6 NNMT WWOX AKAP10 ATOH7 NETO2 IMP3 MYG1 CCL8 SREBF2 KCNH2 UBOX5 FASTKD5 WDR12 WARS2 TTC39A RPL26 TMSB4X
UBXN4 BBS7 ZMAT1 TMEM18 FAN1 EPS8L1 PRDM10 PCNX4 SNRNP35 KIF21A NUP214 MRPL38 RSRP1 SHLD2 GLUD1 NBEAL2 SSR3 FKBP5 FAM133B ETV4 TBC1D10B MYL11 TMEM45B SHF PIAS2
KATNAL2 ERVH48-1 PHOSPHO2 LRRC47 CFAP210 SLC38A9 LMAN1 PSMA4 TRIM16L EXOC7 CCDC34 ZNF285 ZNF57 KRTCAP3 FOS TEC ITPKC IL15 CAMLG RMI1 HNRNPK CHD4 TAF4B TTC28 MAPRE2
SUPT3H KCTD20 PLEC OVCA2 TMEM209 TCAF2 YKT6 SUFU FOSL1 DENND4B FBXO40 ATMIN NFE2L1 DOHH SNAP47 JMJD4 WWP2 YWHAE CEBPB HSPA4 SDCCAG8 CEP170 TRPV3 PRPF18 MLEC
CCDC80 BACH2 TAF11 ANKS1A BCAT1 POLR3E TMEM259 ST6GALNAC6 LDHA RUSC2 ADRM1 ALDOA APOC1 MST1L TPM3 COPS3 GOT2 GSK3B NINJ1 TTLL5 RASSF7 LMNTD2 ERG28 HOXB3 IPO8
ALS2 GTF2A2 BCAS2 CARD6 NRDC SZT2 MED8 MRPS28 PSME3IP1 C21orf58 LRP5L ZNF432 LRRC8C PRC1 PLA2G6 PIK3C3 TMEM181 SIRT2 NFKBIB DUSP21 APLP2 INSIG2 FOXO3 LYPLA1 INTS10
TRIM5 C3orf86P GSTA4 UEVLD FHL2 RFLNA EEA1 STK40 PPM1K E2F6 NIPAL1 CNGA1 KHDC4 HIGD2B BBS4 PTPRC XPA WDR87 ATP6V1F OMA1 DAB1 RASAL1 CD53 ZNF75A TIGD7
SPTY2D1 MSANTD3 TENT5C TREX1 SLC30A5 CCSER2 CEP78 MRPL24 MIIP FLII STAT6 NRG4 CHMP3 ZMYND19 SLC9A9 THAP7 SCAND3 LMTK2 CCDC86 MRPL35 GMCL2 ATP13A3 TESK1 SIGLEC9 AMBP
EPC1 CDKN2C MTERF2 TNFSF12-TNFSF13 TNFSF12 SULT2B1 TBC1D2B COX20 RAB12 ACOT9 NEU1 CCDC169-SOHLH2 CCDC169 TRMT2A RANBP1 CEP15 ZNF398 NEK4 RPS29 CAPG ZNF546 GINM1 AAAS DNAJB4 FCRLB
RIC1 IFNL2 BICDL1 OLFM2 DGCR2 GLIPR1L2 TLN2 TENT4B GEMIN8 GOT1 KRT10 ZC2HC1C ACYP1 TATDN1 NDUFB9 PSMA1 CLCF1 LARP1 CRTC1 SRGN CHID1 PSMD14 ATF3 RUFY3 PKNOX1
ARHGEF10 PRDM1 RGS3 H1-4 ZNF441 PLEKHM3 SS18L2 TTC21B TOMM6 AHI1 TRUB2 COQ4 RSRC1 CLUL1 P2RY6 RBM41 KRT6C PC RAB21 PPP1R14D AGTRAP NXPE3 CASP10 PLAGL1 GNB2
SCNM1 LYSMD1 AHSG LGALS8 KATNB1 GALT PRPF38A ORC1 PPAT PAICS OSBPL11 CACFD1 UBR4 SERF2 GNAL ASCC1 ANAPC16 DNAJA3 PRAME VWA7 HMGCL NOSTRIN AGL WDFY3 TMEM263
CAST PADI4 KCTD3 OR8B2 HSD17B4 OSBP2 LMBR1 IQGAP2 TMPRSS9 DMTF1 ECHDC2 ZCRB1 TCF4 PPHLN1 CASP14 BRD7 PSMA3 BCL9 PPP2R3A CIAO2A TAMALIN SIRT5 PSMD4 PCYT1A SCARF2
PEX6 SLC25A13 AFDN TCAF1 ZC3H7A PGC CANX PLSCR4 NFYC INTS4 PPIL2 CPSF6 ANKRD39 NEK1 ATG4C ANAPC10 ABCE1 LAMB4 SNX10 PHB2 C15orf61 RIPOR3 FRRS1 RTN4RL2 RFFL
CLPB TES IKZF1 VPS18 TMEM39B ATP6V0B TEFM NDE1 HEPH WDR81 DYSF ZNF564 ABCF3 FAM131A RPL10 PSMD11 KDM2A THYN1 PERM1 ACAD8 TRIP13 BRD9 ARHGEF17 SLC35F3 MAST4
